# tRNA (cytidine-N5)-methyltransferase activity

Organism: Schizosaccharomyces pombe
Source: Gene Ontology annotations
Aspect: molecular function
Evidence codes: EXP inferred from experiment; IBA biological aspect of ancestor; IDA direct assay; IEA electronic annotation; IMP mutant phenotype

Catalysis of the reaction: a cytidine in tRNA + S-adenosyl-L-methionine = a 5-methylcytidine in tRNA + S-adenosyl-L-homocysteine + H+. This modification can occur on several residues, including cytidine(34), cytidine(40), cytidine(48), and cytidine(49).

Genes annotated directly (3):
- trm401 (tRNA (cytosine-5-)-methyltransferase): enables, IDA PMID:30646830; IMP PMID:30646830; IEA; IBA
- pmt1 (DNA methyltransferase): enables, IDA (happens during cellular response to nitrogen starvation; has input SPOM_SPATRNAASP.01) PMID:23074192; IDA (happens during cellular response to nitrogen starvation; has input SPOM_SPATRNAASP.02) PMID:23074192; IDA (has input SPOM_SPATRNAGLU.01) PMID:23074192; IDA (has input SPOM_SPATRNAGLU.02) PMID:23074192; 3 more
- trm402 (tRNA (cytosine-5-)-methyltransferase): enables, IDA PMID:30646830; IMP PMID:30646830; IEA; IBA

Identifier: GO:0016428
Synonyms: tRNA (cytidine-5-)-methyltransferase activity; tRNA (cytosine-5-)-methyltransferase activity
Parent terms: is a tRNA (cytidine) methyltransferase activity
